Reduced muscle alpha-1,4-glucosidase activity
Homo sapiens, Human Phenotype Ontology gene annotations

Activity of the enzyme alpha-1,4-glucosidase activity in muscle tissue is below the lower limit of normal.

Identifier: HP:6000088
Parent terms: is a Abnormal enzyme activity in muscle tissue

Genes with this phenotype in their diseases (1):
- GAA (alpha glucosidase): glycogen storage disease II (OMIM:232300)
